Organism: Homo sapiens
Source: Harmonizome dataset GO Cellular Component Annotations
Set type: cellular component
Association: gene-cellular component associations from curated gene annotations
Measurement: association by literature curation

Genes (43):
PPP2R1A PPP1CB PPP1CC PPP2R2C PPP4R3B STRN PPP3R1 PPP1R10 PPP4R3A WDR82 PPP1R3B PPP2R2A PPP2R2B PPP2CA PPP4R4 TOX4 NCK1 PPP3CA PPP4R1 PPP1R12A PPP2R5B PPP2CB PPP1CA PPP2R5E CNEP1R1
STRN4 ITPR1 PPP2R2D PPP2R3A PPP2R5C CTDNEP1 PPP4C STRN3 PPP1R9B PPP3CB PTPA PPP2R5A PPP4R2 PPP1R15A SHOC2 PPP2R5D NKD1 CYCS

Gene set: protein serine/threonine phosphatase complex
A complex, normally consisting of a catalytic and a regulatory subunit, which catalyzes the removal of a phosphate group from a serine or threonine residue of a protein. (Gene Ontology, GO_0008287)
Link: http://amigo.geneontology.org/amigo/term/GO:0008287
